# dinitrosyl-iron complex binding

Organism: Homo sapiens
Source: Gene Ontology annotations
Aspect: molecular function
Evidence codes: IDA direct assay

Binding to a dinitrosyl-iron complex. Nitric oxide (NO) is stored as dinitrosyl-iron complexes, which form spontaneously from Glutathione (GSH), S-nitrosoglutathione, and trace amounts of ferrous ions, or by reaction of iron-sulfur centers with NO.

Genes annotated directly (1):
- GSTP1 (glutathione S-transferase pi 1): enables, IDA PMID:11533048; IDA PMID:12871945

Identifier: GO:0035731
Synonyms: dinitrosyl-diglutathionyl-iron complex binding; DNDGIC binding; DNIC binding
Parent terms: is a metal cluster binding
